Relations of Homo sapiens TTTY15 in curated interaction databases, through Pathway Commons

TTTY15 interacts with HNRNPL (BioGRID) [PMID 28611215].